Relations of Homo sapiens RBL1 in curated interaction databases, through Pathway Commons

RBL1 interacts with AATF (BioGRID) [PMID 12450794]; ACTR3B (IntAct) [PMID 17353931]; ALG5 (BIND) [PMID 12629508]; AMELX (BIND) [PMID 11799066]; AOX1 (BioGRID) [PMID 21988832]; AR (BIND/BioGRID) [PMID 11799066, 23853093]; ARHGAP4 (BIND) [PMID 11799066]; ARID4A (BioGRID) [PMID 10490602]; ATF1 (BIND) [PMID 15806162]; ATF2 (BIND) [PMID 15546613]; ATP6AP1 (BIND) [PMID 11799066]; BCL3 (BIND) [PMID 15829968]; BEGAIN (IntAct/BioGRID/HPRD) [PMID 16189514]; BMP15 (BIND) [PMID 11799066]; BRCA1 (BioGRID) [PMID 11521194]; BRCC3 (BIND) [PMID 11799066]; BRF1 (BioGRID/HPRD) [PMID 10330166]; C3orf62 (IntAct/BioGRID) [PMID 26186194, 28514442]; CCNA1 (BioGRID/HPRD) [PMID 10022926, 11884610]; CCNA2 (BIND/IntAct/BioGRID/HPRD) [PMID 1532458, 8230483, 8491188, 8798463, 9724724, 10559988 and 5 more]; CCNE1 (BioGRID/HPRD) [PMID 8643455, 9891079, 12096339]; CD2BP2 (IntAct) [PMID 17353931]; CD320 (IntAct) [PMID 17353931]; CDK10 (BioGRID) [PMID 36736316]; CDK2 (IntAct/BioGRID/HPRD) [PMID 8230483, 8491188, 8643455, 9472014, 9891079, 10082561 and 11 more].
RBL1 interacts with CDK4 (IntAct/BioGRID/HPRD) [PMID 12006580, 22094256]; CDK6 (IntAct/BioGRID) [PMID 22094256]; CDK9 (BioGRID/HPRD) [PMID 17255935, 36736316]; CDKN1C (BioGRID) [PMID 12947099]; CEBPA (HPRD) [PMID 10082561]; CHUK (BIND) [PMID 15494311, 15808510]; CITED1 (BIND/BioGRID) [PMID 11799066, 33961781]; CREB1 (BIND) [PMID 15806162]; CREBBP (BIND) [PMID 15616580, 15808510]; CREG1 (BioGRID/HPRD) [PMID 9710587]; CSNK2A1 (BioGRID) [PMID 35271311]; CSNK2A2 (BioGRID) [PMID 35271311]; CTAG1B (BIND) [PMID 11799066]; CTBP1 (IntAct/BioGRID) [PMID 26186194, 28514442, 33961781]; CTNNB1 (BIND) [PMID 15592430, 15829968]; CUL4A (BioGRID) [PMID 32235678]; CYCS (BioGRID) [PMID 33961781]; DCAF7 (IntAct) [PMID 35016035]; DDX3X (BIND) [PMID 11799066]; DGKZ (IntAct/BioGRID/HPRD) [PMID 16286473]; DHX30 (HPRD) [PMID 17255935]; DKC1 (BIND) [PMID 11799066]; DNASE1L1 (BIND) [PMID 11799066]; DNPEP (IntAct) [PMID 17353931]; DYNLL1 (IntAct) [PMID 17353931].
RBL1 interacts with DYRK1A (IntAct/BioGRID) [PMID 23602568, 32707033]; DYRK1B (IntAct/BioGRID) [PMID 23602568, 32707033]; E2F1 (BIND/IntAct/BioGRID/HPRD) [PMID 1530885, 8230483, 8458319, 8657117, 9501179, 10766737 and 8 more]; E2F2 (BIND/BioGRID) [PMID 8657117, 10766737, 15574337]; E2F3 (BIND/BioGRID) [PMID 8657117, 10766737, 15574337, 22157815]; E2F4 (BIND/IntAct/DIP/BioGRID/HPRD) [PMID 7958924, 7958925, 8643455, 8657117, 8816797, 8832394 and 15 more]; E2F5 (BioGRID/HPRD) [PMID 7760804, 7892279, 12150994]; EED (BioGRID) [PMID 37689310]; ELK1 (BIND) [PMID 11799066, 15806162]; ELP3 (BIND) [PMID 15616580]; EMD (BIND/BioGRID) [PMID 11799066, 17620012]; EP300 (BIND/BioGRID) [PMID 15494311, 31753913]; EPHA2 (BioGRID) [PMID 21988832]; EPHB2 (IntAct) [PMID 17353931]; ERBB2 (BIND) [PMID 15380516]; ERCC3 (BIND) [PMID 15893730]; ESR1 (BIND) [PMID 15808510]; ESX1 (BIND) [PMID 15897875]; FAM3A (BIND) [PMID 11799066]; FLNA (BIND) [PMID 11799066]; FN1 (BioGRID) [PMID 21988832]; FOXK1 (IntAct/BioGRID) [PMID 25609649]; FOXO3 (IntAct/BioGRID) [PMID 25609649]; G6PD (BIND) [PMID 11799066]; GDI1 (BIND) [PMID 11799066].
RBL1 interacts with GOLGA2 (BioGRID) [PMID 21988832]; GRIA3 (BIND) [PMID 11799066]; GTF2B (BIND) [PMID 15897875]; H3-3A (BIND) [PMID 15616580]; H3-3B (BIND) [PMID 15616580]; H3-4 (BIND) [PMID 15494311]; HDAC1 (DIP/BioGRID/HPRD) [PMID 9724731, 10490602, 17255935]; HDAC2 (BioGRID) [PMID 10490602]; HDAC3 (BIND/BioGRID/HPRD) [PMID 10490602, 15494311, 15829968, 17255935]; HELZ (IntAct/BioGRID) [PMID 27173435]; HMGB3 (BIND) [PMID 11799066]; HNF4A (BIND) [PMID 14988562]; ID2 (BioGRID/HPRD) [PMID 8649364, 11034201]; IFI35 (BIND) [PMID 15380516]; IKBKB (BIND) [PMID 15494311]; IKBKG (BIND) [PMID 11799066]; IRAK1 (BIND) [PMID 11799066]; IRF3 (IntAct/BioGRID) [PMID 21903422]; JUN (BIND) [PMID 15546613, 15806162]; KAT5 (BIND) [PMID 15829968]; KDM5A (BioGRID/HPRD) [PMID 7935440]; KLF2 (BIND) [PMID 15735666]; KMT5B (BIND) [PMID 15750587]; KMT5C (BIND/HPRD) [PMID 15750587]; LACTB (BIND) [PMID 12629508].
RBL1 interacts with LAMB2 (BioGRID) [PMID 21988832]; LAS1L (BIND) [PMID 11799066]; LIN37 (BioGRID) [PMID 17671431, 33961781]; LIN52 (BioGRID) [PMID 25917549]; LIN54 (BioGRID) [PMID 17671431]; LIN9 (BIND/BioGRID) [PMID 15479636, 17563750, 17671431, 33961781]; MAGEA11 (BioGRID) [PMID 23853093]; MAGEA12 (BIND) [PMID 11799066]; MAGEC2 (BIND) [PMID 11799066]; MAP3K1 (BIND) [PMID 15829968]; MAPK6 (IntAct/BioGRID) [PMID 21900206]; MARF1 (IntAct/BioGRID) [PMID 27173435]; MAX (BIND) [PMID 12808131]; MBD1 (BIND) [PMID 14633992]; MBD2 (BIND) [PMID 14633992]; MBD3 (BIND) [PMID 14633992]; MCM7 (BIND/BioGRID/HPRD) [PMID 9566894]; MDM2 (BIND) [PMID 15577944]; MECP2 (BIND) [PMID 11799066, 14633992]; MED1 (BIND) [PMID 15989967]; MRFAP1 (IntAct) [PMID 17353931]; MT1G (BIND) [PMID 15735762]; MTCP1 (BIND) [PMID 11799066]; MTMR1 (BIND) [PMID 11799066]; MYBBP1A (HPRD) [PMID 17255935].
RBL1 interacts with MYBL2 (BioGRID/HPRD) [PMID 12439743, 12947099, 17671431]; MYC (BIND/BioGRID/HPRD) [PMID 8076603, 12629508, 12808131, 15856024]; MYCN (BIND) [PMID 15660126]; NCOA3 (BIND) [PMID 15808510]; NCOR1 (BIND/HPRD) [PMID 15829968, 17255935]; NCOR2 (BIND) [PMID 15494311]; NEK4 (IntAct/BioGRID) [PMID 25798074]; NEK6 (IntAct) [PMID 17353931]; NEURL4 (IntAct) [PMID 29426014]; NFKB1 (BIND) [PMID 15494311, 15829968]; NLE1 (BioGRID) [PMID 37689310]; NR2E3 (HPRD) [PMID 17255935]; NR4A1 (BioGRID) [PMID 21988832]; NTHL1 (IntAct) [PMID 17353931]; NTRK1 (BioGRID) [PMID 25921289]; NUCB1 (BioGRID) [PMID 21988832]; ORC2 (BIND) [PMID 15910003]; PHB1 (BioGRID/HPRD) [PMID 10376528]; PIAS2 (BIND) [PMID 15580267]; PLSCR1 (BioGRID) [PMID 21988832]; POLA1 (BIND) [PMID 11799066]; POLR2A (BIND) [PMID 15565158, 15808510, 15829968, 15899964]; PPP1R9B (BioGRID) [PMID 33537097]; PPP2CA (IntAct) [PMID 15467457]; PPP2R3A (BioGRID/HPRD) [PMID 9927208].
RBL1 interacts with PRDX4 (BIND) [PMID 11799066]; PTPN14 (IntAct) [PMID 8553588, 22810586, 22898364]; RAP2C (BIND) [PMID 11799066]; RB1 (BIND/HPRD) [PMID 1532458, 9501179, 15716956]; RBBP4 (BioGRID/HPRD) [PMID 17255935, 33961781]; RBBP7 (HPRD) [PMID 17255935]; RBBP8 (IntAct/BioGRID/HPRD) [PMID 9721205, 16189514]; RBBP9 (BioGRID/HPRD) [PMID 9697699]; RBL2 (BIND/IntAct/DIP/BioGRID) [PMID 10766737, 15467457, 15525513, 16381817, 17531812]; RELA (BIND) [PMID 15494311, 15652748, 15660126]; RINT1 (BioGRID) [PMID 16600870]; RPL10 (BIND) [PMID 11799066]; RUVBL1 (BIND) [PMID 15829968]; RUVBL2 (BIND) [PMID 15829968]; SERPINB13 (BIND) [PMID 15829968]; SIN3A (HPRD) [PMID 17255935]; SLC10A3 (BIND) [PMID 11799066]; SMAD3 (BioGRID/HPRD) [PMID 12150994]; SMAD4 (BioGRID/HPRD) [PMID 12150994]; SMARCA4 (BIND/BioGRID) [PMID 12434308, 15616580]; SNRNP40 (BioGRID) [PMID 37689310]; SNRPD3 (BioGRID) [PMID 21988832]; SNW1 (BioGRID/HPRD) [PMID 12466551]; SP1 (BIND/BioGRID/HPRD) [PMID 7565695, 11988536]; SRF (BIND) [PMID 15806162].
RBL1 interacts with STAG2 (BIND) [PMID 11799066]; SUV39H1 (BioGRID/HPRD) [PMID 12588981]; SYTL5 (BIND) [PMID 11799066]; TAB2 (BIND) [PMID 15829968]; TAF1 (BIND/BioGRID/HPRD) [PMID 9242374, 12808131, 15899964, 15988478]; TBL1X (BIND) [PMID 11799066]; TBL3 (HPRD) [PMID 17255935]; TFDP1 (IntAct/DIP/BioGRID/HPRD) [PMID 7739537, 7958925, 10082561, 12150994, 16360038]; TFDP2 (DIP/BioGRID) [PMID 7739537, 33961781]; THOC2 (BIND) [PMID 11799066]; TIMP1 (BIND) [PMID 11799066]; TKTL1 (BIND) [PMID 11799066]; TMEM187 (BIND) [PMID 11799066]; TOP1 (BioGRID) [PMID 12549820]; TOR1AIP2 (BioGRID) [PMID 37689310]; TP53 (IntAct) [PMID 34591642]; TP53BP1 (BioGRID) [PMID 9233764]; TRIP6 (IntAct) [PMID 17353931]; TSC22D2 (BioGRID) [PMID 27337956]; TSPAN7 (IntAct) [PMID 17353931]; TXNDC11 (IntAct/BioGRID) [PMID 26186194, 28514442, 33961781]; UBE2D1 (BIND) [PMID 15494311]; USH2A (BIND) [PMID 15735762]; USP4 (BioGRID/HPRD) [PMID 11571651]; VIRMA (BioGRID) [PMID 29507755].
RBL1 interacts with XIAP (BIND) [PMID 11799066]; XRCC5 (BIND) [PMID 15910003]; YWHAE (BIND) [PMID 15494311]; YWHAZ (IntAct) [PMID 17353931]; ZBTB17 (BIND) [PMID 15856024]; ZBTB33 (BIND) [PMID 15543138]; ZIC3 (BIND) [PMID 11799066].
RBL1 is in a complex with ACTB (CORUM) [PMID 17620012]; BANF1 (CORUM) [PMID 17620012]; BANF2 (CORUM) [PMID 17620012]; BANP (CORUM) [PMID 16166625]; CCNA2 (CORUM) [PMID 1531040, 12096339]; CCNE1 (CORUM) [PMID 12096339]; CHD4 (CORUM) [PMID 17620012]; DPY30 (CORUM) [PMID 17620012]; E2F1 (CORUM) [PMID 1531040]; E2F4 (IntAct/CORUM) [PMID 12096339, 12150994, 14681455, 23842645, 35082292]; E2F5 (IntAct/CORUM) [PMID 12150994, 14681455, 23842645, 35082292]; EMD (CORUM) [PMID 17620012]; H1-1 (CORUM) [PMID 17620012]; H3C1 (CORUM) [PMID 17620012]; H3C10 (CORUM) [PMID 17620012]; H3C11 (CORUM) [PMID 17620012]; H3C12 (CORUM) [PMID 17620012]; H3C2 (CORUM) [PMID 17620012]; H3C3 (CORUM) [PMID 17620012]; H3C4 (CORUM) [PMID 17620012]; H3C6 (CORUM) [PMID 17620012]; H3C7 (CORUM) [PMID 17620012]; H3C8 (CORUM) [PMID 17620012]; HDAC1 (CORUM) [PMID 16166625, 17620012]; HDAC3 (CORUM) [PMID 17620012].
RBL1 is in a complex with LIN37 (IntAct/CORUM) [PMID 14681455, 17671431, 23842645, 35082292]; LIN52 (IntAct/CORUM) [PMID 14681455, 17671431, 23842645, 35082292]; LIN54 (IntAct/CORUM) [PMID 14681455, 17671431, 23842645, 35082292]; LIN9 (IntAct/CORUM) [PMID 14681455, 17671431, 23842645, 35082292]; LMNB1 (CORUM) [PMID 17620012]; LMO7 (CORUM) [PMID 17620012]; MED4 (CORUM) [PMID 17620012]; MYBL2 (CORUM) [PMID 17671431]; NMI (CORUM) [PMID 17620012]; RBBP4 (IntAct/CORUM) [PMID 14681455, 17671431, 23842645, 35082292]; RBL2 (CORUM) [PMID 16166625, 17620012]; RCOR1 (CORUM) [PMID 17620012]; SAP18 (CORUM) [PMID 17620012]; SIN3A (CORUM) [PMID 16166625]; SIN3B (CORUM) [PMID 16166625]; SMAD3 (CORUM) [PMID 12150994]; SMAD4 (CORUM) [PMID 12150994]; SMARCB1 (CORUM) [PMID 17620012]; SMARCC1 (CORUM) [PMID 17620012]; SMARCC2 (CORUM) [PMID 17620012]; SPTAN1 (CORUM) [PMID 17620012]; TBL1XR1 (CORUM) [PMID 17620012]; TBL1Y (CORUM) [PMID 17620012]; TFDP1 (IntAct/CORUM) [PMID 12150994, 14681455, 23842645, 35082292]; TFDP2 (IntAct) [PMID 14681455, 23842645, 35082292].
RBL1 is in a complex with TRIM28 (CORUM) [PMID 17620012].